DisGeNET
Organism: Homo sapiens
Source: Enrichr
Each entry lists genes associated with a disease.

## Bulging epiphyses
Genes: SLC34A3, CYP27B1, VDR, CLCN5, CYP2R1

## Bulla of lung
Genes: GSTM3, EPHX1, GYPC, GSTT1, TIMP2

## Bullous impetigo
Genes: EDNRA, SELENOO, EDNRB, DSG1, AGR2

## Bullous keratopathy
Genes: CXCL8, IFNG, FN1, TNC, OPN1SW, IL2

## Burkitt-like lymphoma
Genes: BCL6, CCND1, MYC, BAX, BCL2, CASP3, ITGAX, TP53

## Burning sensation
Genes: PRRT2, UCP1, SLCO6A1, KRAS, HCRT

## Bursitis
Genes: IL1B, CXCL12, IL6, MT-CO2, PTGS2

## Buruli Ulcer
Genes: PRKN, SLC11A1, AGO2, IFNG, TRIM37, HPD, VSX1, CCN6

## Butterfly vertebrae
Genes: RAP1A, RAP1B, SOX2, SIX6, KMT2D, COG1, TBX6, KDM6A

## C1q DEFICIENCY
Genes: C1QC, C1QB, C1QA, JAG1, RNPC3

## C3 Glomerulonephritis
Genes: IGAN1, CFH, CFHR5, C3, CFB

## CARDIOMYOPATHY, DILATED, 1S
Genes: DES, LMNA, RBM20, PKP2, TTN, TTN-AS1, MYH7

## CARDIOMYOPATHY, INFANTILE HYPERTROPHIC
Genes: MYBPC3, MT-ATP8, SCO2, MT-ATP6, ELAC2, COX15, NDUFAF1, COX10

## CATARACT, NONNUCLEAR POLYMORPHIC CONGENITAL, AUTOSOMAL DOMINANT
Genes: CRYGD, MIP, CALM2, CALM3, CALM1

## CD4+ T-cell lymphopenia
Genes: MAGT1, LEP, EPG5, ATM, LEPR, IL2RG

## CD59 Deficiency
Genes: ITGB2, RN7SL263P, LTBR, PIGA, CD59, CD55

## CHARCOT-MARIE-TOOTH DISEASE, AXONAL, TYPE 2B (disorder)
Genes: SPTLC1, MTG1, NGF, DNM2, RAB7A, RAB7B

## CHARCOT-MARIE-TOOTH DISEASE, AXONAL, TYPE 2F
Genes: HSPB8, HSPB3, MAD2L1BP, HSPB2, KIF1B, HSPB1

## CHORIORETINAL ATROPHY, PROGRESSIVE BIFOCAL
Genes: MCDR1, PBCRA1, RIMS1, ELOVL4, IMPG1

## CHROMOSOME 8p11 MYELOPROLIFERATIVE SYNDROME
Genes: STAT5B, PDGFRA, ZMYM2, FIP1L1, FGFR1, STAT5A

## CLEFT PALATE, X-LINKED
Genes: CPXCR1, EBP, SUMO1, TBX22, PGK1, CPOX

## COMPLEMENT COMPONENT 2 DEFICIENCY
Genes: C4B, HLA-DRB5, CFH, C4B_2, C2, C4A, MBL2

## CONGENITAL DISORDER OF GLYCOSYLATION, TYPE Ii
Genes: COG8, PMM2, COG4, MAN1B1, COG1, ALG2

## CORNEAL DYSTROPHY, FUCHS ENDOTHELIAL, 2
Genes: ZEB1, SLC4A11, TCF4, OVOL2, EPHA3

## CORNEAL ENDOTHELIAL DYSTROPHY 2
Genes: ZEB1, COL4A3, SLC4A11, COL8A2, CDK13, OVOL2

## COWDEN-LIKE SYNDROME (disorder)
Genes: KLLN, SEC23B, PIK3CA, AKT1, PTEN, SDHD, SDHB

## CYSTIC FIBROSIS MODIFIER 1
Genes: SLC9A3, TGFB1, SLC26A9, SLC6A14, CFM1

## Calcaneovalgus deformity
Genes: COL1A2, MYH3, TNNT3, TPM2, TNNI2, PHGDH, EZH2, HOXD10

## Calcification of falx cerebri
Genes: DDR2, ABCC6, PTCH2, SUFU, COL11A1, PTCH1

## Calcium Pyrophosphate Dihydrate Deposition
Genes: TGFB1, POMC, CILP, ANKH, ANK1

## Calf muscle pseudohypertrophy
Genes: SGCG, SGCB, DMD, TRIM32, MYH7

## Calvarial hyperostosis
Genes: COL1A1, IDUA, COX4I2, PRKAR1A, AKT1, PTEN

## Camptodactyly of toe
Genes: PHF6, MMP2, FHL1, CHRNG, FLNA, PIEZO2, SCARF2, FGFR3

## Campylobacter jejuni infection
Genes: HLA-DQB1, IRF6, PART1, CD14, TLR4

## Candidiasis of the esophagus
Genes: DEFB103B, IL1B, ADAM17, DEFB103A, DEFB4B, NFKB1, DEFB4A

## Candidiasis, Vulvovaginal
Genes: IL4, CLEC7A, S100A1, NLRP3, S100B, LTF, IDO1, MBL2

## Cap Myopathy
Genes: ACTA1, SELENON, TPM3, TPM2, TPM1, BMI1, MYPN

## Capillary Leak Syndrome
Genes: CXCL10, EDN1, ANGPT2, RPS6KA3, FSHR, C4A, VEGFA, ARHGAP5

## Capitate-hamate fusion
Genes: EVC, DYNC2LI1, FLNA, FLNB, ATP7A, GLI1, FGFR3, EVC2

## Carbamoyl-Phosphate Synthase I Deficiency Disease
Genes: ERCC1, MYD88, SERPINA1, CPS1, IFNG, FLAD1, TRPV1, FOXP3

